Organism: Macaca mulatta
Source: Gene Ontology annotations
Aspect: molecular function
Evidence codes: IBA biological aspect of ancestor; IEA electronic annotation

Genes annotated directly (3):
- ABCC11 (ATP binding cassette subfamily C member 11): enables, IEA
- ABCB11 (ATP binding cassette subfamily B member 11): enables, IBA; IEA
- ABCC4 (ATP binding cassette subfamily C member 4): enables, IEA

GO term: ABC-type bile acid transporter activity
Enables the transfer of a solute or solutes from one side of a membrane to the other according to the reaction: cholate(in) + ATP + H2O = cholate(out) + ADP + phosphate + H+.
Identifier: GO:0015432
Parent terms: is a bile acid transmembrane transporter activity; is a ATPase-coupled carboxylic acid transmembrane transporter activity; is a ATPase-coupled lipid transmembrane transporter activity; is a ABC-type transporter activity
